Set: SMAD9
Species: Homo sapiens
Database: Harmonizome dataset Hub Proteins Protein-Protein Interactions
Description: SMAD family member 9. The protein encoded by this gene is a member of the SMAD family, which transduces signals from TGF-beta family members. The encoded protein is activated by bone morphogenetic proteins and interacts with SMAD4. Two transcript variants encoding different isoforms have been found for this gene.[provided by RefSeq, Jan 2010] (NCBI Entrez Gene Database, 4093)
Link: http://www.ncbi.nlm.nih.gov/gene/4093
Set type: hub protein
Association: protein-hub protein associations from aggregated protein-protein interaction data
Measurement: association by data aggregation

Genes (120):
SMAD4, PSAP, RMND5A, PSMD8, FLI1, ZNF484, ZEB2, SKIC3, CHPF, HEY1, EIF3F, ACVR1, HUWE1, RRBP1, MAN2B1, PPARD, VPS8, KAT2A, ARID1B, SECISBP2, CXXC5, CEP135, DST, FN1, PLEC,
AP2A1, TERF1, HEYL, ZNF587, RNF123, STAG1, CYP11A1, SIL1, LNPEP, METAP1, PNPLA2, BMPR1B, MAN1A2, UBQLN4, SMAD7, ACTB, UBQLN1, ZNF592, BMPR1A, ARNT, RFX1, PPP2R5E, EXPH5, MAN1C1, EVC2,
KDM6A, MTMR11, LRP5, DNAJA3, FTL, E4F1, CAMSAP1, RANBP9, BTG2, MCM3AP, PKP2, TRIM29, DIAPH3, BAZ1A, ASH2L, EIF3CL, SPTBN1, SMG1, XAB2, SNRNP70, KAT2B, ZSCAN4, CTR9, LEMD3, DSTN,
SVEP1, YWHAQ, HMGA2, MBD1, UBA6, TBCD, DKK1, CSH1, PELP1, TOB1, UNC45A, DNAJC7, VCPIP1, ARHGAP9, PIR, NAGK, TWNK, ZNF557, PABPC4, CPXM2, TINAGL1, SF3B1, SMAD2, CLPB, LMO4,
MACO1, EIF3C, OTUB1, RUBCN, PHKA2, SMAD6, EIF3E, UBE3A, ASB2, ABTB1, GRN, SMAD9, SMAD3, ZNF83, TRIP12, MTMR10, QARS, MGAT1, AFF1, PAPPA
